acetylalkylglycerol acetylhydrolase activity
Homo sapiens, Gene Ontology annotations

Catalysis of the reaction: 2-acetyl-1-alkyl-sn-glycerol + H2O = 1-alkyl-sn-glycerol + acetate + H+.

Identifier: GO:0047378
Parent terms: is a carboxylic ester hydrolase activity
Aspect: molecular function
Evidence codes: IEA electronic annotation

Genes annotated directly (2):
- LIPE (lipase E, hormone sensitive type): enables, IEA
- NCEH1 (neutral cholesterol ester hydrolase 1): enables, IEA
